Organism: Homo sapiens
Source: Harmonizome dataset GO Biological Process Annotations 2025
Set type: biological process
Association: gene-biological process associations from curated gene annotations
Measurement: association by literature curation

Genes (7):
CAMK1D, CLEC7A, INS, INSR, JCHAIN, LBP, RPS19

Set: positive regulation of respiratory burst
Any process that increases the rate frequency or extent of a phase of elevated metabolic activity, during which oxygen consumption increases; this leads to the production, by an NADH dependent system, of hydrogen peroxide (H2O2), superoxide anions and hydroxyl radicals. (Gene Ontology, GO_0060267)
Link: http://amigo.geneontology.org/amigo/term/GO:0060267
